Organism: Canis lupus familiaris
Source: Gene Ontology annotations
Aspect: biological process
Evidence codes: IBA biological aspect of ancestor; IEA electronic annotation

Genes annotated directly (5):
- LETM1 (leucine zipper and EF-hand containing transmembrane protein 1): involved in, IEA
- TMEM11 (transmembrane protein 11): involved in, IBA; IEA
- CHCHD3 (coiled-coil-helix-coiled-coil-helix domain containing 3): involved in, IEA
- GHITM (growth hormone inducible transmembrane protein): involved in, IBA; IEA
- TAFAZZIN (tafazzin, phospholipid-lysophospholipid transacylase): involved in, IBA; IEA

Further genes annotated to more specific terms (30):
COX18, TIMM29, A0A8I3RX57, LOC102152929, MIMS1, TIMM22, A0A8I3MKK5, AGK, A0A8I3PWE7, TIMM9, A0A8I3MVR8, LOC119870656, TIMM10, TOMM70, ROMO1, A0A8I3N3U1, UQCC3, LMNB2, IMMT, MICOS13, A0A8I3NRQ5, MAIP1, BCS1L, APOOL, TMEM126A,
DNAJC11, TIMM10B, A0A8I3SCM9, NDUFA13, OXA1L

GO term: inner mitochondrial membrane organization
A process that is carried out at the cellular level which results in the assembly, arrangement of constituent parts, or disassembly of the mitochondrial inner membrane.
Identifier: GO:0007007
Synonyms: inner mitochondrial membrane organisation; mitochondrial inner membrane organization
Parent terms: is a mitochondrial membrane organization
Child terms with annotated genes: protein insertion into mitochondrial inner membrane from matrix (5); cristae formation (14); protein insertion into mitochondrial inner membrane (11); mitochondrial inner membrane fusion (1)
